Compound: TCMDC-124176
Species: Homo sapiens
Database: DGIdb

Targets (10):
- KDM4A (lysine demethylase 4A): DTC
- NPSR1 (neuropeptide S receptor 1): DTC
- NFE2L2 (NFE2 like bZIP transcription factor 2): DTC
- GLP1R (glucagon like peptide 1 receptor): DTC
- EHMT2 (euchromatic histone lysine methyltransferase 2): DTC
- BAZ2B (bromodomain adjacent to zinc finger domain 2B): DTC
- CBX1 (chromobox 1): DTC
- ATXN2 (ataxin 2): DTC
- SMAD3 (SMAD family member 3): DTC
- IDH1 (isocitrate dehydrogenase (NADP(+)) 1): DTC
